Cell type: Esophageal stem cell, Duodenum
Species: Homo sapiens
Database: CellMarker 2.0
Papers: Human gastrointestinal epithelia of the esophagus, stomach, and duodenum resolved at single-cell resolution. Cell reports 2021 (PMID 33691112)
Tissue: Duodenum
Condition: normal

Marker genes (2):
- COL17A1 (collagen type XVII alpha 1 chain): experiment (PMID 33691112)
- KRT15 (keratin 15): experiment (PMID 33691112)
